SLC35E3
Homo sapiens, miEAA, NPInter mature

microRNAs (21):
hsa-miR-1193, hsa-miR-532-3p, hsa-miR-466, hsa-miR-16-1-3p, hsa-miR-503-3p, hsa-miR-297, hsa-miR-195-3p, hsa-miR-656-3p, hsa-miR-3134, hsa-miR-424-5p, hsa-miR-15b-5p, hsa-miR-374a-3p, hsa-miR-335-3p, hsa-miR-29b-2-5p, hsa-miR-188-3p, hsa-miR-374b-3p, hsa-miR-410-3p, hsa-miR-497-3p, hsa-miR-432-3p, hsa-miR-30b-3p, hsa-miR-587
